Organism: Mus musculus
Source: Gene Ontology annotations
Aspect: biological process
Evidence codes: IMP mutant phenotype

Genes annotated directly (1):
- Bmerb1 (bMERB domain containing 1): acts upstream of or within, IMP (occurs in CNS neuron (sensu Vertebrata); occurs in cerebral cortex; negatively regulates cell motility involved in cerebral cortex radial glia guided migration) PMID:25099998

GO term: negative regulation of cell motility involved in cerebral cortex radial glia guided migration
The intracellular signaling pathway that results in the cessation of cell movement involved in lamination of the cerebral cortex.
Identifier: GO:0021822
Synonyms: down regulation of cell locomotion involved in cerebral cortex glial-mediated radial cell migration; down-regulation of cell locomotion involved in cerebral cortex glial-mediated radial cell migration; downregulation of cell locomotion involved in cerebral cortex glial-mediated radial cell migration; negative regulation of cell locomotion involved in cerebral cortex glial-mediated radial migration
Parent terms: is a negative regulation of glial cell migration; part of layer formation in cerebral cortex
Regulates: negatively regulates cell motility involved in cerebral cortex radial glia guided migration
